Immune cells, Heart
Homo sapiens, singleCellBase

Papers: A Spatiotemporal Organ-Wide Gene Expression and Cell Atlas of the Developing Human Heart | Intrinsic Endocardial Defects Contribute to Hypoplastic Left Heart Syndrome
Tissue: Heart

Markers, PMID 31835037 (37):
- BIN1 (bridging integrator 1)
- A2M (alpha-2-macroglobulin)
- LST1 (leukocyte specific transcript 1)
- DAB2 (DAB adaptor protein 2)
- FOLR2 (folate receptor beta)
- RGS1 (regulator of G protein signaling 1)
- CST3 (cystatin C)
- C1QC (complement C1q C chain)
- MS4A7 (membrane spanning 4-domains A7)
- F13A1 (coagulation factor XIII A chain)
- FCER1G (Fc epsilon receptor Ig)
- LYVE1 (lymphatic vessel endothelial hyaluronan receptor 1)
- CD36 (CD36 molecule (CD36 blood group))
- FCGR3A (Fc gamma receptor IIIa)
- VSIG4 (V-set and immunoglobulin domain containing 4)
- GPX1 (glutathione peroxidase 1)
- HLA-DRA (major histocompatibility complex, class II, DR alpha)
- CSF1R (colony stimulating factor 1 receptor)
- TYROBP (transmembrane immune signaling adaptor TYROBP)
- HPGDS (hematopoietic prostaglandin D synthase)
- RNASET2 (ribonuclease T2)
- HLA-DPA1 (major histocompatibility complex, class II, DP alpha 1)
- S100A9 (S100 calcium binding protein A9)
- CD14 (CD14 molecule)
- CCL4 (C-C motif chemokine ligand 4)
- SPP1 (secreted phosphoprotein 1)
- RNASE1 (ribonuclease A family member 1, pancreatic)
- LAPTM5 (lysosomal protein transmembrane 5)
- C1QA (complement C1q A chain)
- CD74 (CD74 molecule)
- MS4A6A (membrane spanning 4-domains A6A)
- C1QB (complement C1q B chain)
- CCL3 (C-C motif chemokine ligand 3)
- VAMP8 (vesicle associated membrane protein 8)
- HLA-DRB1 (major histocompatibility complex, class II, DR beta 1)
- AIF1 (allograft inflammatory factor 1)
- PLTP (phospholipid transfer protein)

Markers, PMID 32810435 (1):
- CD14 (CD14 molecule)
